Compound: CC-90001
Species: Homo sapiens
Database: Probes & Drugs

Targets (4):
- MAPK8 (mitogen-activated protein kinase 8): biochemical pActivity 5.65
- ADORA3 (adenosine A3 receptor): biochemical pActivity 5.38
- MAPK10 (mitogen-activated protein kinase 10): biochemical pActivity 7.28
- MAPK9 (mitogen-activated protein kinase 9): biochemical pActivity 5.65
